Organism: Homo sapiens
Source: Harmonizome dataset Pathway Commons Protein-Protein Interactions
Set type: interacting protein
Association: protein-protein associations from low-throughput or high-throughput protein-protein interaction data
Measurement: association by data aggregation

Genes (61):
- AGGF1 (angiogenic factor with G-patch and FHA domains 1)
- AMBRA1 (autophagy and beclin 1 regulator 1)
- ARB2A (ARB2 cotranscriptional regulator A)
- CIZ1 (CDKN1A interacting zinc finger protein 1)
- CREB3L2 (cAMP responsive element binding protein 3 like 2)
- CTTNBP2NL (CTTNBP2 N-terminal like)
- DCAF7 (DDB1 and CUL4 associated factor 7)
- DEFA1 (defensin alpha 1)
- DYNC1H1 (dynein cytoplasmic 1 heavy chain 1)
- DYNC1I2 (dynein cytoplasmic 1 intermediate chain 2)
- DYNC1LI1 (dynein cytoplasmic 1 light intermediate chain 1)
- DYNC1LI2 (dynein cytoplasmic 1 light intermediate chain 2)
- DYNC2I1 (dynein 2 intermediate chain 1)
- DYNC2I2 (dynein 2 intermediate chain 2)
- DYNLL1 (dynein light chain LC8-type 1)
- DYNLL2 (dynein light chain LC8-type 2)
- DYNLRB1 (dynein light chain roadblock-type 1)
- EML3 (EMAP like 3)
- FBXO30 (F-box protein 30)
- FBXO38 (F-box protein 38)
- GLCCI1 (glucocorticoid induced 1)
- GPHN (gephyrin)
- HDAC2 (histone deacetylase 2)
- HMMR (hyaluronan mediated motility receptor)
- KANK1 (KN motif and ankyrin repeat domains 1)
- KANK2 (KN motif and ankyrin repeat domains 2)
- KDM1A (lysine demethylase 1A)
- KNSTRN (kinetochore localized astrin (SPAG5) binding protein)
- LTF (lactotransferrin)
- MASTL (microtubule associated serine/threonine kinase like)
- MOB4 (MOB family member 4, phocein)
- MORC3 (MORC family CW-type zinc finger 3)
- MPO (myeloperoxidase)
- MTPAP (mitochondrial poly(A) polymerase)
- NEK9 (NIMA related kinase 9)
- PDCD10 (programmed cell death 10)
- PIGR (polymeric immunoglobulin receptor)
- PIP (prolactin induced protein)
- PPP2CA (protein phosphatase 2 catalytic subunit alpha)
- PPP2CB (protein phosphatase 2 catalytic subunit beta)
- PPP2R1A (protein phosphatase 2 scaffold subunit Aalpha)
- PRKAR2A (protein kinase cAMP-dependent type II regulatory subunit alpha)
- RCOR1 (REST corepressor 1)
- RCOR3 (REST corepressor 3)
- SACK1D (scaffolding CK1 anchoring protein D)
- SKP1 (S-phase kinase associated protein 1)
- SPAG5 (sperm associated antigen 5)
- STK25 (serine/threonine kinase 25)
- STRIP1 (striatin interacting protein 1)
- STRN (striatin)
- STRN3 (striatin 3)
- STRN4 (striatin 4)
- TLK1 (tousled like kinase 1)
- TLK2 (tousled like kinase 2)
- TP53BP1 (tumor protein p53 binding protein 1)
- TRPS1 (transcriptional repressor GATA binding 1)
- UBC (ubiquitin C)
- ZMYM2 (zinc finger MYM-type containing 2)
- ZMYM3 (zinc finger MYM-type containing 3)
- ZMYM4 (zinc finger MYM-type containing 4)
- ZNF609 (zinc finger protein 609)

Set: IFFO2
intermediate filament family orphan 2.  (NCBI Entrez Gene Database, 126917)
Link: http://www.ncbi.nlm.nih.gov/gene/126917
